# positive regulation of cell division (GO:0051781)

Organism: Caenorhabditis elegans
Source: WormEnrichr library Coexpression Predicted GO Biological Process 2018
Set type: genes predicted for the term from their co-expression with genes already linked to it

Genes (90):
rfc-3, rnst-2, atg-5, plk-1, rsp-4, xnp-1, gna-1, elof-1, cya-1, let-418, rnp-2, hcp-6, ceh-27, pbrm-1, nfyb-1, rnp-1, cdl-1, C56E6.2, knl-3, tiar-1, cks-1, cyk-4, sex-1, dhhc-1, cdc-14,
alg-2, pola-1, panl-3, lin-66, hrpa-1, sas-6, capg-1, arx-6, C33A11.2, zen-4, lin-40, brc-1, let-607, mom-5, top-1, ani-1, hmg-1.1, hel-1, gfl-1, unc-50, hst-6, cht-1, csc-1, sup-17, dscc-1,
his-72, unc-84, ceh-38, tipn-1, lin-54, hlh-14, cec-4, wrm-1, rnp-7, Y54E10A.10, exc-4, mog-3, scc-1, cdt-1, sys-1, hlh-2, tam-1, unc-61, cebp-2, chk-1, ubh-2, csn-5, ekl-4, spdl-1, asd-1,
mbk-2, ced-9, sam-4, mig-14, ced-4, scc-3, mrg-1, hpl-1, dpff-1, cdc-25.2, cpsf-4, unc-59, pig-1, rsp-8, arf-1
